# chemorepellent activity

Organism: Gallus gallus
Source: Gene Ontology annotations
Aspect: molecular function
Evidence codes: IBA biological aspect of ancestor; IEA electronic annotation; ISS sequence or structural similarity

Providing the environmental signal that initiates the directed movement of a motile cell or organism towards a lower concentration of that signal.

Genes annotated directly (2):
- EFNA5 (ephrin A5): enables, IEA; ISS
- SEMA3F (semaphorin 3F): enables, IBA; IEA

Genes annotated directly: enables, IBA (22):
SEMA6B, SEMA5B, HOMER3, A0A8V0ZUU8, SEMA6C, SEMA3G, SEMA4B, SEMA3D, SEMA3E, SEMA7A, LOC107049953, SEMA3A, SEMA6D, NRG1, SEMA5A, SEMA3B, SEMA6A, SEMA4D, SEMA4G, NRG3, SEMA3DL, SEMA3C

Genes annotated directly: enables, IEA (5):
- APOA1 (apolipoprotein AI)
- EPHA7 (EPH receptor A7)
- FLRT2 (fibronectin leucine rich transmembrane protein 2)
- FLRT3 (fibronectin leucine rich transmembrane protein 3)
- SLIT2 (slit guidance ligand 2)

Identifier: GO:0045499
Synonyms: chemorepellant activity
Parent terms: is a receptor ligand activity
